L-kynurenine:2-oxoglutarate transaminase activity
Aspergillus nidulans FGSC A4, Gene Ontology annotations

Catalysis of the reaction: 2-oxoglutarate + L-kynurenine = H2O + kynurenate + L-glutamate. The product 4-(2-aminophenyl)-2,4-dioxobutanoate is converted into kynurenate by a spontaneous reaction. Also acts on 3-hydroxykynurenine to form xanthurenate.

Identifier: GO:0016212
Synonyms: kynurenine-oxoglutarate aminotransferase activity; kynurenine-oxoglutarate transaminase activity
Parent terms: is a transaminase activity
Aspect: molecular function
Evidence codes: IBA biological aspect of ancestor; IEA electronic annotation

Genes annotated directly (1):
- ANIA_05616 (kynurenine--oxoglutarate transaminase): enables, IBA; IEA
